Compound: NSC693172
Species: Homo sapiens
Database: Probes & Drugs

Targets (6):
- F2 (coagulation factor II, thrombin): biochemical pActivity 4.43
- HSP90AA1 (heat shock protein 90 alpha family class A member 1): biochemical pActivity 5.35
- MMP2 (matrix metallopeptidase 2): biochemical pActivity 4.04
- PF3D7_1443900: biochemical pActivity 6.67
- PSMD14 (proteasome 26S subunit, non-ATPase 14): biochemical pActivity 4.21
- RAD52 (RAD52 DNA repair protein): biochemical pActivity 5.28
